# CCL24

Organism: Homo sapiens
Source: Harmonizome dataset DGIdb Drug Targets 2026
Set type: drug
Association: protein-drug associations by data aggregation and curation
Measurement: association by data aggregation

chemokine (C-C motif) ligand 24. This gene belongs to the subfamily of small cytokine CC genes. Cytokines are a family of secreted proteins involved in immunoregulatory and inflammatory processes. The CC cytokines are proteins characterized by two adjacent cysteines. The cytokine encoded by this gene displays chemotactic activity on resting T lymphocytes, a minimal activity on neutrophils, and is negative on monocytes and activated T lymphocytes. The protein is also a strong suppressor of colony formation by a multipotential hematopoietic progenitor cell line. [provided by RefSeq, Jul 2008] (NCBI Entrez Gene Database, 6369)

Genes (2):
- CCR3 (C-C motif chemokine receptor 3)
- CCR2 (C-C motif chemokine receptor 2)

Link: https://dgidb.org/results?searchType=drug&searchTerms=CCL24
